Organism: Mus musculus
Source: TransmiR v3, ChIP-seq

Level 1: binding at a predicted promoter (14):
mmu-mir-5112, mmu-mir-6236, mmu-mir-702, mmu-mir-6955, mmu-mir-339, mmu-mir-101c, mmu-mir-212, mmu-mir-7119, mmu-mir-3473e, mmu-mir-132, mmu-mir-6920, mmu-mir-129-1, mmu-mir-12198, mmu-mir-12202

Level 2: binding at a promoter supported by high-throughput data (14):
mmu-mir-3084-1, mmu-mir-7060, mmu-mir-6992, mmu-mir-6967-2, mmu-mir-7024, mmu-mir-7674, mmu-mir-6984, mmu-mir-1956, mmu-mir-6966, mmu-mir-6371, mmu-mir-709, mmu-mir-7052, mmu-mir-6907, mmu-mir-423

Transcription factor: Rorc (RAR-related orphan receptor gamma)
